Organism: Rattus norvegicus
Source: Alliance of Genome Resources disease annotations
Evidence codes: IDA direct assay; IEA electronic annotation; IEP expression pattern; IMP mutant phenotype

Associated genes (20):
- Lgals1 (galectin 1): marker, IEP PMID:18225978
- Slc22a1 (solute carrier family 22 member 1): marker, IEP PMID:20814153
- Ptn (pleiotrophin): marker, IEP PMID:18225978
- Cyp8b1 (cytochrome P450 family 8 subfamily B member 1): marker, IEP PMID:29360226
- Abcc4 (ATP binding cassette subfamily C member 4): marker, IEP PMID:29360226
- Slc22a2 (solute carrier family 22 member 2): marker, IEP PMID:20814153
- Oprm1 (opioid receptor, mu 1): marker, IEP PMID:25290008
- Abca1 (ATP binding cassette subfamily A member 1): marker, IEP PMID:28660384
- Setd7 (SET domain containing 7, histone lysine methyltransferase): implicated, IMP PMID:24097032
- Hnf1a (HNF1 homeobox A): marker, IEP PMID:15723437
- Gjb2 (gap junction protein, beta 2): marker, IEP PMID:7762611
- Crh (corticotropin releasing hormone): marker, IEP PMID:8387536
- Gjb1 (gap junction protein, beta 1): marker, IEP PMID:7762611
- Hamp (hepcidin antimicrobial peptide): marker, IEP PMID:19652645
- Cyp27a1 (cytochrome P450, family 27, subfamily a, polypeptide 1): marker, IEP PMID:29360226
- Nr1h4 (nuclear receptor subfamily 1, group H, member 4): marker, IEP PMID:29360226; IEP PMID:29138817 | implicated, IDA PMID:14623915 | implicated via orthology, IEA based on NR1H4 (Hsa)
- Pdgfrb (platelet derived growth factor receptor beta): implicated, IMP PMID:18466260
- Cyp7a1 (cytochrome P450 family 7 subfamily A member 1): marker, IEP PMID:28660384; IEP PMID:29360226
- Hmgcs2 (3-hydroxy-3-methylglutaryl-CoA synthase 2): marker, IEP PMID:12399220
- Nfe2l2 (NFE2 like bZIP transcription factor 2): marker, IEP PMID:31900718

Disease: extrahepatic cholestasis
A cholestasis resulting from causes located in bile ducts outside the liver.
Identifier: DOID:13619
Synonyms: extrahepatic bile duct obstruction; extrahepatic biliary stasis; extrahepatic obstructive biliary disease
Parent terms: is a cholestasis
